GO term: intramolecular transferase activity
Species: Candida parapsilosis CDC317
Database: Gene Ontology annotations
Description: Catalysis of the transfer of a functional group from one position to another within a single molecule.
Identifier: GO:0016866
Synonyms: mutase activity
Parent terms: is a isomerase activity
Child terms with annotated genes: chorismate mutase activity (1); pseudouridine synthase activity (1); intramolecular phosphotransferase activity (5)
Aspect: molecular function
Evidence codes: IEA electronic annotation

Genes annotated directly (1):
- ERG7 (lanosterol synthase): enables, IEA

Further genes annotated to more specific terms (7):
AGM1, CPAR2_208710, CPAR2_807930, GPM1, GPM2, PGM2, PHA2
